chr13 83738814 83738876
Mus musculus, miEAA, miRBase Cluster precursor

microRNAs (2):
- mmu-mir-9-2
- mmu-mir-9b-2
